Organism: Homo sapiens
Source: Harmonizome dataset DGIdb Drug Targets 2026
Set type: drug
Association: protein-drug associations by data aggregation and curation
Measurement: association by data aggregation

Genes (7):
ADH6, ADH7, ADH4, ADH5, ADH1B, ADH1C, ADH1A

Gene set: NITREFAZOLE
Link: https://dgidb.org/results?searchType=drug&searchTerms=NITREFAZOLE
